# ORA47 (AT1G74930)

Organism: Arabidopsis thaliana
Source: AGRIS AtRegNet

Confirmed direct targets, PMID 25533953 (1):
- AT4G28370 (RING/U-box superfamily protein)

Confirmed direct targets, activated, PMID 26974851 (11):
- CCD8 (carotenoid cleavage dioxygenase 8)
- EDS16 (ADC synthase superfamily protein)
- CCD7 (carotenoid cleavage dioxygenase 7)
- CTR1 (Protein kinase superfamily protein)
- NCED3 (nine-cis-epoxycarotenoid dioxygenase 3)
- ACS8 (1-amino-cyclopropane-1-carboxylate synthase 8)
- PYL13 (PYR1-like 13)
- ABI2 (Protein phosphatase 2C family protein)
- PYL7 (PYR1-like 7)
- PYL5 (Polyketide cyclase/dehydrase and lipid transport superfamily protein)
- NCED9 (nine-cis-epoxycarotenoid dioxygenase 9)

Unconfirmed direct targets, activated, PMID 26974851 (1):
ABI1
